Organism: Mus musculus
Source: Alliance of Genome Resources curated wild-type expression
Aspect: anatomical structure

Genes expressed here (151):
- Tac2 (tachykinin 2): (TS18, RT-PCR) PMID:18391535
- Cst8: (TS18, RT-PCR) PMID:18391535
- Ncor2: (TS15, RNA in situ) PMID:24146773
- Nrg1: (TS16, RNA in situ) PMID:8302832; (TS18, RNA in situ) PMID:8302832
- Tulp2: (TS18, RT-PCR) PMID:18391535
- Bax: (TS19, RT-PCR) PMID:14660547
- Gata4: (TS15, immunohistochemistry) PMID:33795229; (TS15, immunohistochemistry) PMID:36862551; 5 more
- Cbln4: (TS18, RNA in situ) PMID:18391535
- Tnnc2: (TS18, RT-PCR) PMID:18391535
- Cdh11: (TS18, RT-PCR) PMID:18391535
- Sohlh2: (TS15, RNA in situ) PMID:24146773
- Prickle1: (TS20, RNA in situ) PMID:14516664
- Uty (ubiquitously transcribed tetratricopeptide repeat containing, Y-linked): (TS19, RT-PCR) PMID:8944031
- Egr1: (TS17, RNA in situ) PMID:7609158
- H2ax: (TS21, immunohistochemistry) PMID:23463509
- Amh (anti-Mullerian hormone): (TS20, RT-PCR) PMID:19359476
- Ngfr: (TS19, RT-PCR) PMID:18087045
- Zfp148: (TS20, RNA in situ) PMID:12524542
- Kmt2a: (TS19, immunohistochemistry) PMID:27396339
- Cyp26b1 (cytochrome P450, family 26, subfamily b, polypeptide 1): (TS19, RT-PCR) PMID:19618468
- Ddx4: (TS17, immunohistochemistry) PMID:10781947; (TS19, immunohistochemistry) PMID:10781947
- Aldh1a1: (TS18, RT-PCR) PMID:18391535; (TS19, RT-PCR) PMID:19618468; 1 more
- Rspo1: (TS19, RT-PCR) PMID:17041600; (TS17, RT-PCR) PMID:17041600
- Smad5: (TS19, RT-PCR) PMID:18087045
- Timeless: (TS16, immunohistochemistry) PMID:12950082
- Bmpr2 (bone morphogenetic protein receptor type 2): (TS19, RT-PCR) PMID:18087045
- Grem1 (gremlin 1, DAN family BMP antagonist): (TS17, RT-PCR) PMID:29483821
- Osr1: (TS18, knock-in reporter) PMID:28724605
- Tgfb1: (TS17, immunohistochemistry) PMID:1811953
- Wnt4: (TS17, RT-PCR) PMID:17041600; (TS19, RT-PCR) PMID:17041600; 1 more
- Rps6ka3: (TS19, RNA in situ) PMID:12711546
- Nsmce3 (NSE3 homolog, SMC5-SMC6 complex component): (TS15, RNA in situ) PMID:24146773
- Lrrk2: (TS16, RNA in situ) PMID:23675505; (TS17, RNA in situ) PMID:20403420
- Nanog: (TS20, RT-PCR) PMID:15582778
- Mab21l1: (TS20, RNA in situ) PMID:10556287; (TS17, RNA in situ) PMID:10556287
- Gata5: (TS20, RNA in situ) PMID:9119112
- Bmpr1a: (TS19, RT-PCR) PMID:18087045
- Rdh5: (TS18, RNA in situ) PMID:9539749; (TS16, RNA in situ) PMID:9539749
- Etv2: (TS19, RNA in situ) PMID:22613723
- Tec: (TS19, RNA in situ) PMID:9419413; (TS17, RNA in situ) PMID:9419413
- Hic1: (TS20, RNA in situ) PMID:10072440; (TS19, RNA in situ) PMID:10072440
- Ruvbl2: (TS15, RNA in situ) PMID:24146773
- Star: (TS19, RNA in situ) PMID:9013761; (TS17, RNA in situ) PMID:9013761
- Myf5: (TS18, RT-PCR) PMID:18391535
- Smad2: (TS17, immunohistochemistry) PMID:15993878
- Kctd14: (TS18, RT-PCR) PMID:18391535
- Zeb1: (TS19, knock-in reporter) PMID:16598713
- Mab21l2: (TS20, RNA in situ) PMID:10556287
- Nr2f2: (TS16, RNA in situ) PMID:7708064; (TS17, immunohistochemistry) PMID:22669823; 1 more
- Gcg (glucagon): (TS18, RT-PCR) PMID:18391535
- Gata2: (TS21, knock-in reporter) PMID:16461905; (TS15, knock-in reporter) PMID:16461905; 1 more
- Adamts16: (TS19, RNA in situ) PMID:29625437
- Gdnf: (TS17, RNA in situ) PMID:29483821
- Lama1: (TS19, immunohistochemistry) PMID:17676646
- Nr5a2: (TS19, RNA in situ) PMID:16003771
- Neat1: (TS15, RNA in situ) PMID:21444682
- Cbln1: (TS18, RT-PCR) PMID:18391535
- Ngf: (TS19, RT-PCR) PMID:18087045
- Ret: (TS19, RNA in situ) PMID:12759189
- Msx2: (TS17, RNA in situ) PMID:27435625; (TS20, RNA in situ) PMID:27435625
- Epas1: (TS21, RNA in situ) PMID:9545558; (TS15, RNA in situ) PMID:9545558
- Six1 (sine oculis-related homeobox 1): (TS17, RNA in situ) PMID:16018995
- Nr5a1 (nuclear receptor subfamily 5, group A, member 1): (TS18, RNA in situ) PMID:8058073; (TS18, RT-PCR) PMID:18391535; 10 more
- Smarce1: (TS15, RNA in situ) PMID:24146773
- Osr2: (TS18, RT-PCR) PMID:18391535
- Etl4: (TS20, knock-in reporter) PMID:9706697; (TS19, knock-in reporter) PMID:9706697; 2 more
- Zfpm2: (TS19, RNA in situ) PMID:9927674
- Podxl: (TS19, RNA in situ) PMID:10591182; (TS19, immunohistochemistry) PMID:10591182
- Serpine2: (TS19, RNA in situ) PMID:10888606
- Wt1: (TS20, RT-PCR) PMID:9879712; (TS19, RNA in situ) PMID:8117616; 6 more
- Gata6: (TS18, RT-PCR) PMID:18391535; (TS18, RNA in situ) PMID:10608869
- Casp3: (TS19, immunohistochemistry) PMID:23463509
- Fgf9 (fibroblast growth factor 9): (TS19, RT-PCR) PMID:16185683; (TS20, RT-PCR) PMID:16185683; 1 more
- Amhr2: (TS18, RT-PCR) PMID:18391535
- Pecam1: (TS21, immunohistochemistry) PMID:16185683; (TS20, immunohistochemistry) PMID:16185683; 2 more
- Met: (TS19, northern) PMID:10588883
- Smarca4: (TS15, RNA in situ) PMID:24146773
- Runx1: (TS20, RNA in situ) PMID:7647375
- Aldh1a7: (TS18, RT-PCR) PMID:18391535
- Sry (sex determining region of Chr Y): (TS19, RNA in situ) PMID:16185683; (TS18, immunohistochemistry) PMID:16185683; 17 more
- Nr1h4: (TS15, RNA in situ) PMID:24146773
- Dbx1: (TS18, RT-PCR) PMID:18391535
- Serpinb6b: (TS18, RT-PCR) PMID:18391535
- Bmpr1b (bone morphogenetic protein receptor, type 1B): (TS19, RT-PCR) PMID:18087045
- Emx2: (TS19, RNA in situ) PMID:9453363; (TS19, RNA in situ) PMID:20667915; 1 more
- Ntrk1: (TS19, RT-PCR) PMID:18087045
- Nherf1: (TS18, RT-PCR) PMID:18391535
- Nr0b1: (TS19, RNA in situ) PMID:9121493; (TS17, RNA in situ) PMID:9121493; 1 more
- Stc1: (TS19, RNA in situ) PMID:11146507; (TS19, immunohistochemistry) PMID:11146507
- Cst9: (TS19, northern) PMID:10707901; (TS18, RT-PCR) PMID:18391535
- Smad1: (TS19, RT-PCR) PMID:18087045
- Vcan: (TS20, immunohistochemistry) PMID:12122449; (TS19, immunohistochemistry) PMID:12122449
- Kitl (kit ligand): (TS19, RNA in situ) PMID:1714375; (TS16, RNA in situ) PMID:1714375; 1 more
- Ruvbl1: (TS15, RNA in situ) PMID:24146773
- Mstn: (TS18, RT-PCR) PMID:18391535
- Klf5: (TS19, immunohistochemistry) PMID:18653541
- Akr1cl (aldo-keto reductase family 1, member C-like): (TS18, RT-PCR) PMID:18391535
- Tbx3: (TS15, RNA in situ) PMID:24146773
- Cd59a: (TS18, RT-PCR) PMID:18391535
- Zfx: (TS19, northern) PMID:1691708; (TS21, northern) PMID:1691708
- Ccr1 (C-C motif chemokine receptor 1): (TS19, RT-PCR) PMID:18087045
- C1s1 (complement component 1, s subcomponent 1): (TS18, RT-PCR) PMID:18391535
- Scube1: (TS20, northern) PMID:11087664
- Ccl9: (TS19, RT-PCR) PMID:18087045
- En1: (TS18, RT-PCR) PMID:18391535
- Hoxd1: (TS19, RNA in situ) PMID:11731253
- Ptgds: (TS20, RT-PCR) PMID:16185683; (TS18, RT-PCR) PMID:16185683; 1 more
- H19: (TS18, RT-PCR) PMID:18391535
- Mki67: (TS19, immunohistochemistry) PMID:19549635
- Alpl: (TS20, RT-PCR) PMID:2133555; (TS21, RT-PCR) PMID:2133555
- Tcf21: (TS19, RNA in situ) PMID:9733105; (TS17, RNA in situ) PMID:11287187
- Fn1 (fibronectin 1): (TS20, immunohistochemistry) PMID:8937746
- Emilin3: (TS21, RNA in situ) PMID:22334695; (TS20, RNA in situ) PMID:22334695
- Ca4: (TS18, RT-PCR) PMID:18391535
- Sdc4: (TS19, immunohistochemistry) PMID:12122449; (TS20, immunohistochemistry) PMID:12122449
- Cyp1b1: (TS18, RT-PCR) PMID:18391535
- Cdh3: (TS17, immunohistochemistry) PMID:8955792; (TS19, immunohistochemistry) PMID:8955792
- Nefm: (TS15, RNA in situ) PMID:36862551
- Mad2l2: (TS21, immunohistochemistry) PMID:23463509
- Lgals7 (lectin, galactose binding, soluble 7): (TS19, RNA in situ) PMID:10410902
- Mkks: (TS18, RT-PCR) PMID:18391535
- Hspg2: (TS17, immunohistochemistry) PMID:12122449; (TS19, immunohistochemistry) PMID:12122449
- Prkd3: (TS20, immunohistochemistry) PMID:18439271
- Ptprv: (TS18, RT-PCR) PMID:18391535
- Lbx2 (ladybird homeobox 2): (TS19, RNA in situ) PMID:10473138; (TS19, RNA in situ) PMID:11386758; 1 more
- Id3: (TS15, RNA in situ) PMID:24146773
- Nr2f1 (nuclear receptor subfamily 2, group F, member 1): (TS16, RNA in situ) PMID:7708064
- Wif1: (TS21, RNA in situ) PMID:24362065
- Atf1: (TS15, RNA in situ) PMID:24146773
- Msx1: (TS17, RNA in situ) PMID:27435625; (TS20, RNA in situ) PMID:27435625
- Dmtf1l: (TS15, RNA in situ) PMID:24146773
- Tet1: (TS15, knock-in reporter) PMID:28504700
- Zic1: (TS18, RT-PCR) PMID:18391535
- Dag1: (TS17, immunohistochemistry) PMID:17676646; (TS19, immunohistochemistry) PMID:17676646
- Dmrt2: (TS18, RT-PCR) PMID:18391535
- Xist: (TS19, RT-PCR) PMID:7999045; (TS17, RT-PCR) PMID:7999045; 2 more
- Sox9: (TS20, immunohistochemistry) PMID:16185683; (TS20, immunohistochemistry) PMID:13679320; 21 more
- Bmp4: (TS19, RT-PCR) PMID:18087045
- Muc16: (TS18, RT-PCR) PMID:18391535
- Cd2ap: (TS19, immunohistochemistry) PMID:18177421
- Pou5f1: (TS19, immunohistochemistry) PMID:19549635; (TS20, immunohistochemistry) PMID:18505827
- Ifitm1: (TS19, knock-in reporter) PMID:23115618; (TS20, knock-in reporter) PMID:23115618; 1 more
- Smad4: (TS19, RT-PCR) PMID:18087045
- Cd34: (TS19, immunohistochemistry) PMID:10591182
- Ifitm3 (interferon induced transmembrane protein 3): (TS20, immunohistochemistry) PMID:18505827
- Erbb2: (TS18, immunohistochemistry) PMID:17960183
- Pgk1: (TS20, knock-in reporter) PMID:33913476; (TS17, knock-in reporter) PMID:33913476; 2 more
- Lhx9: (TS21, RNA in situ) PMID:35247020; (TS19, immunohistochemistry) PMID:35247020; 7 more
- Vnn1: (TS18, RT-PCR) PMID:18391535
- Lef1: (TS15, immunohistochemistry) PMID:36862551
- Evx2: (TS15, RNA in situ) PMID:24146773

Further genes annotated to more specific terms (45):
4930422N03Rik Bcl2l1 Blm Ccnb1 Cdh1 Ctnnb1 Dazl Dppa2 Dppa3 Dppa4 Esrrb Fancd2 Fos Fut4 Gcna Hpgds Hsp90aa1 Itgb1 Jun Kit Krt8 Lig1 Lrp4 Lrrc34 Muc1
Myo7a Nanos3 Neil2 Parp3 Pcna Piwil2 Prdm1 Rad51 Rhox9 Rif1 Sall4 Smad9 Sycp3 Tex14 Tfap2c Tgfbr2 Trp63 Usp9x Utf1 Wdr5

Structure: urogenital ridge
Identifier: EMAPA:35899
Parent terms: part of genitourinary system; part of aorta-gonad-mesonephros
Child terms with annotated genes: primordial germ cell of gonad (61); adrenogonadal primordium (7); adrenal primordium (6)
